Organism: Homo sapiens
Source: DGIdb

Targets (10):
- SCN2A (sodium voltage-gated channel alpha subunit 2): blocker; ChEMBL
- SCN3A (sodium voltage-gated channel alpha subunit 3): blocker; ChEMBL
- SCN11A (sodium voltage-gated channel alpha subunit 11): blocker; ChEMBL
- SCN8A (sodium voltage-gated channel alpha subunit 8): blocker; ChEMBL
- SCN9A (sodium voltage-gated channel alpha subunit 9): blocker; ChEMBL
- SCN4A (sodium voltage-gated channel alpha subunit 4): blocker; ChEMBL
- SCN10A (sodium voltage-gated channel alpha subunit 10): blocker; ChEMBL
- SCN7A (sodium voltage-gated channel alpha subunit 7): blocker; ChEMBL
- SCN5A (sodium voltage-gated channel alpha subunit 5): blocker; ChEMBL
- SCN1A (sodium voltage-gated channel alpha subunit 1): blocker; ChEMBL

Compound: HEXYLCAINE HYDROCHLORIDE
